Organism: Homo sapiens
Source: Orphanet rare diseases and associated genes

Associated genes (2):
- MEGF8 (multiple EGF like domains 8): disease-causing germline mutation(s), PMID:23063620
- RAB23 (RAB23, member RAS oncogene family): disease-causing germline mutation(s) (loss of function), PMID:17503333 PMID:21412941

Disease: Carpenter syndrome
A rare syndromic craniosynostosis with variable phenotypic expression characterized by craniosynostosis, intellectual disability, distinctive facies, abnormalities of the fingers and toes (brachydactyly, polydactyly and syndactyly), short stature, congenital heart disease, skeletal defects, obesity, genital abnormalities and umbilical hernia.
Identifier: ORPHA:65759
Parent terms: is a Syndromic craniosynostosis; is a Syndromic obesity; is a Multiple congenital anomalies/dysmorphic syndrome-intellectual disability; is a Genetic multiple congenital anomalies/dysmorphic syndrome-intellectual disability; is a Ciliopathy
